Organism: Mus musculus (genes given as human orthologs)
Source: Harmonizome dataset MPO Gene-Phenotype Associations
Set type: phenotype
Association: gene-phenotype associations from phenotyping studies of knockout mice
Measurement: association by various assays depending on phenotype

Genes (13):
- EDAR (ectodysplasin A receptor)
- FIGN (fidgetin, microtubule severing factor)
- SOAT1 (sterol O-acyltransferase 1)
- ADAM17 (ADAM metallopeptidase domain 17)
- TWIST2 (twist family bHLH transcription factor 2)
- PPP1R13L (protein phosphatase 1 regulatory subunit 13 like)
- HR (HR lysine demethylase and nuclear receptor corepressor)
- CTNNB1 (catenin beta 1)
- EDARADD (EDAR associated via death domain)
- SCD (stearoyl-CoA desaturase)
- EDA (ectodysplasin A)
- TRAF6 (TNF receptor associated factor 6)
- TGFA (transforming growth factor alpha)

Gene set: abnormal meibomian gland morphology
any structural anomaly of the sebaceous glands embedded in the tarsal plate of each eyelid (Mammalian Phenotype Ontology, MP_0005252)
Link: http://www.informatics.jax.org/searches/Phat.cgi?id=MP:0005252
